# ZNF24 (zinc finger protein 24)

Organism: Homo sapiens
Source: ChEA3, GTEx co-expression library
Content: the 300 genes whose expression follows the factor's most closely across GTEx samples

Co-expressed genes (300):
ZNF664, ANKRD40, FMNL2, DYNC1LI2, TSLIG2, SEC62, QKI, PTP4A2, ATG4C, TJAP1, SRP14-DT, ZNF260, KIF5B, ZNF708, ZNF326, ERMN, PAIP2B, BMI1, ERBIN, CLDND1, PKP4, ZNF181, RFTN2, PRRG1, ZNF302,
BCAS1, HIPK2, ZNF644, MTMR10, POGK, SLAIN1, ZCCHC24, ASPA, SHTN1, ARHGAP5, FGF1, ZNF621, SLCO1A2, ZFYVE16, ZNF271P, TMEM144, CTNNA3, RABEP1, ZMYND11, SPAG9, LINC03122, TP53INP2, KAT2B, TTYH2, PALS1,
NIPA1, NIFK-AS1, MRPS14, TRAK2, SLC44A1, IKZF5, PIP4K2A, ZNF397, PLEKHB1, CNP, CCP110, TBC1D12, FGD5-AS1, LINC00320, MOG, NKX6-2, ICE2, PAQR6, MOBP, LPAR1, MVB12B, RHOU, MEGF10, LINC01630, SCARB2,
KLHL32, COA5, PXK, ZEB2, TMTC4, MAP4, TMTC2, GPR62, UGT8, SYNJ2, PTPN11, FRS2, PTAR1, MTURN, BAZ2B, DBNDD2, MAP4K4, COBL, ZNF146, CNDP1, CNTN2, RCBTB1, MID1IP1, NTM-AS1, PRR18,
KIF6, GPR37, NEMF, KIF1C, ARF5, NKAIN2, ZNF680, SIRT2, VAPB, AMER2, ZFR, TRIM41, MAG, LINC00609, STXBP3, ADARB2, ACBD5, QDPR, LINC01608, LHPP, ANLN, ARHGAP12, RBM48, DAAM2, DENND11,
LINC00639, ANKIB1, TRIM2, SLC10A3, PAQR8, TARS3, TAPT1, TMEM235, CEP97, FEZ1, KLHL5, AP2S1, FNTA, IGIP, JUN-DT, GPRC5B, GMFB, PNPT1, GPM6B, LINC01285, OSBPL1A, LMBRD1, TMEM106B, HNRNPH3, BDNF-AS,
GOLGA7, SGK3, SPOCK3, CARNS1, MBP, SOX8, PLP1, OLIG1, LACC1, EIF5, PACS2, LINC01792, FOXO4, SEPTIN2, NKX2-2, MYRF, ZNF253, SEPTIN4, CNTNAP4, FAM149B1, ATP8A1, DENND5A, S100B, GAL3ST1, TRMT13,
ZNF536, TBC1D10A, FAM124A, PMP2, RBM17, NUCKS1, RAB30, USP54, SLC35A5, PSG8-AS1, VEZF1, SEPTIN7, SNRPB, YIPF6, SECISBP2L, EMC2, PEX5L, LINC01445, CGGBP1, MBNL2, RAPGEF5, THAP5, SLC5A11, LINC01877, NDEL1,
C22orf46P, SEPTIN8, SUGT1, CENPB, KCNJ10, ZFP14, OLIG2, EIF6, CHADL, TMEM278, MTUS1, HAPLN2, MARCKSL1, ZNF189, SLC48A1, METRNL, FBXW11, CPB2-AS1, KIDINS220, FA2H, PLP2, SRP9, C10orf90, LRRC8D, OPALIN,
GABPA, CDK19, CCDC13-AS1, CDK18, FAM13C, YIPF4, ZNF638, LAMP2, ZFP62, PCDH9, ABCA2, LMCD1-AS1, CCDC160, MOB3B, EXD2, FMR1, WNK1, PPP2CB, FRMD5, VPS33B, NAP1L1, IL1RAPL1, MTSS2, FBXW4, CASTOR3P,
UBL3, TMEM170A, ZNF678, RNF126, EFCAB14, FSD1L, BBS10, ZNF608, HINT3, PLA2G12A, MAPK7, PRTFDC1, HHIP, SAP18, PAPOLA, UTP14C, DLG1, TMEM229A, ST13, ODR4, PACC1, MPHOSPH8, RNF13, FAHD2CP, UFM1,
XIAP, ST18, ASB1, ZBTB14, SALL1, RO60, MLH3, ASF1A, CSNK2B, NUDCD2, MED27, NACC2, FRA10AC1, GCSH, PAAF1, ZCRB1, DFFA, GJC2, ZNF22, LIG4, XXYLT1, TMEM63A, ACVR2B, GNB2, HP1BP3
